GO term: IMP salvage
Species: Caenorhabditis elegans
Database: Gene Ontology annotations
Description: Any process which produces inosine monophosphate from derivatives of it, without de novo synthesis.
Identifier: GO:0032264
Parent terms: is a IMP biosynthetic process; is a purine ribonucleotide salvage
Aspect: biological process
Evidence codes: IBA biological aspect of ancestor; IEA electronic annotation

Genes annotated directly (2):
- hprt-1 (Hypoxanthine phosphoribosyltransferase): involved in, IBA; IEA
- ampd-1 (AMP deaminase): involved in, IEA
